PYROXD2 (Homo sapiens): relations recorded in curated interaction databases

PYROXD2 interacts with APPBP2 (IntAct/BioGRID) [PMID 21516116, 25416956]; CSNK2B (IntAct/BioGRID) [PMID 21900206]; GPR45 (BioGRID) [PMID 33961781]; MYL4 (IntAct/BioGRID) [PMID 21988832].